Organism: Macaca mulatta
Source: Gene Ontology annotations
Aspect: biological process
Evidence codes: IBA biological aspect of ancestor; IEA electronic annotation

Genes annotated directly (1):
- LHFPL5 (LHFPL tetraspan subfamily member 5): involved in, IBA

Genes annotated directly: involved in, IEA (4):
- SCN9A (sodium voltage-gated channel alpha subunit 9)
- SCN11A (sodium voltage-gated channel alpha subunit 11)
- SCN10A (sodium voltage-gated channel alpha subunit 10)
- TRPA1 (transient receptor potential cation channel subfamily A member 1)

Further genes annotated to more specific terms (12):
- TMC2 (transmembrane channel like 2)
- KCNA1 (potassium voltage-gated channel subfamily A member 1)
- KIT (KIT proto-oncogene, receptor tyrosine kinase)
- HPN (hepsin)
- KCNQ1 (potassium voltage-gated channel subfamily Q member 1)
- PTPRQ (protein tyrosine phosphatase receptor type Q)
- WHRN (whirlin)
- TMC1 (transmembrane channel like 1)
- CHRNA10 (cholinergic receptor nicotinic alpha 10 subunit)
- COL11A1 (collagen type XI alpha 1 chain)
- TMEM87A (transmembrane protein 87A)
- SCN1A (sodium voltage-gated channel alpha subunit 1)

GO term: detection of mechanical stimulus involved in sensory perception
The series of events in which a mechanical stimulus is received and converted into a molecular signal as part of sensory perception.
Identifier: GO:0050974
Synonyms: sensory detection of mechanical stimulus; sensory detection of mechanical stimulus during sensory perception; sensory perception, sensory detection of mechanical stimulus; sensory perception, sensory transduction of mechanical stimulus; sensory transduction of mechanical stimulus; sensory transduction of mechanical stimulus during sensory perception
Parent terms: is a detection of stimulus involved in sensory perception; is a detection of mechanical stimulus; part of sensory perception of mechanical stimulus
Child terms with annotated genes: detection of mechanical stimulus involved in sensory perception of sound (9); detection of mechanical stimulus involved in sensory perception of pain (3); detection of mechanical stimulus involved in sensory perception of touch (2)
